Organism: Xenopus tropicalis
Source: Alliance of Genome Resources disease annotations
Evidence codes: IEA electronic annotation

Associated genes (2):
- cox6a1 (cytochrome c oxidase subunit 6A1): implicated via orthology, IEA based on COX6A1 (Hsa), Cox6a1 (Mmu)
- cox6a2 (cytochrome c oxidase subunit VIa polypeptide 2): implicated via orthology, IEA based on COX6A1 (Hsa), Cox6a1 (Mmu)

Disease: Charcot-Marie-Tooth disease recessive intermediate D
A Charcot-Marie-Tooth disease intermediate type that has material basis in homozygous mutation in the COX6A1 gene on chromosome 12q24.
Identifier: DOID:0110203
Synonyms: autosomal recessive intermediate Charcot-Marie-Tooth disease D; autosomal recessive intermediate Charcot-Marie-Tooth disease type D; CMTRID; COX6A1-RELATED CONDITION; RI-CMT type D
Parent terms: is a Charcot-Marie-Tooth disease intermediate type; is a autosomal recessive disease
